Total colonic aganglionosis
Homo sapiens, Human Phenotype Ontology gene annotations

A type of aganglionic megacolon in which the aganglionic segment comprises the entire colon.

Identifier: HP:0011286
Parent terms: is a Aganglionic megacolon

Genes with this phenotype in their diseases (1):
- GDNF (glial cell derived neurotrophic factor): Hirschsprung disease, susceptibility to, 3 (OMIM:613711, 1/2)
